# PMC10209520-LSA-2023-01904 TableS4.xlsx-TableS4-Table 4 Proteins Up-Regulated In Uhrf1 KO FGOs

Organism: Homo sapiens
Source: Enrichr library Rummagene signatures
Set type: gene sets mined from supplementary tables of open-access papers
Resource: https://rummagene.com/

Labelled up (58):
FOCAD, PTPN1, HNRNPC, MARF1, SETSIP, YARS1, SLC12A2, TLN1, HNRNPCL2, BTBD1, NUP37, LAPTM4B, PRKAG1, SCARB1, TMEM11, WDR48, HNRNPCL4, FXYD6, TMEM135, LMAN2L, MBOAT7, KRT14, HM13, FXYD6P3, SLC30A3,
NUP85, SORBS2, TIMM17A, PMPCB, CTTN, ATP5MF, FBL, SF3A1, ARFGAP3, CHKB, RUBCN, FDPS, MCM6, ATP5MG, CYRIB, TOMM40, DHRS1, ETHE1, DAG1, STRA6, SET, ATP5MGL, WDR13, ODR4, DNAJC10,
KRT76, PIP4K2C, HNRNPCL1, LASP1, GLRX, ARL8A, PTPRA, NDUFAF7

Study: PMC10209520
